Phenotype: coiler
Species: Caenorhabditis elegans
Database: WormBase phenotype annotations
Description: The body of an animal assumes a coil-like shape when it attempts to move.
Identifier: WBPhenotype:0000565
Parent terms: is a coiling variant; is a locomotor coordination variant
Child terms with annotated genes: ventral coiler (2)

Genes whose perturbation gives this phenotype (46):
- mab-24: (allele) WB:WBVar00144609
- unc-73 (CRAL-TRIO domain-containing protein;DH domain-containing protein;Rho guanine nucleotide exchange factor 26;Triple functional domain protein): (allele) WB:WBVar00143616
- eat-8: (allele) WBPaper00001709
- let-409: (allele) WBPaper00001474
- unc-119 (Protein unc-119): (allele) WB:WBVar00144850
- gpb-2 (Guanine nucleotide-binding protein subunit beta-2): (allele) WBPaper00001709
- unc-1 (Band 7 domain-containing protein;Protein unc-1): (allele) WBPaper00000914
- unc-77 (Sodium leak channel NALCN): (allele) WBPaper00031592
- unc-26 (Synaptojanin): (allele) WBPaper00004275
- unc-75 (RRM domain-containing protein): (allele) WB:WBVar00143628
- unc-122 (Olfactomedin-like domain-containing protein): (allele) WB:WBVar00144864
- sax-3 (Protein sax-3): (allele) WBPaper00003665
- ngn-1 (Helix-loop-helix protein ngn-1): (allele) WB:WBVar00251332
- unc-69 (Short coiled-coil protein;Short coiled-coil protein homolog): (allele) WB:WBVar00143321
- unc-68 (Ryanodine receptor): (allele) WB:WBVar00143321
- unc-20: (allele) WB:WBVar00142969
- unc-36 (Voltage-dependent calcium channel unc-36): (allele) WBPaper00001709
- unc-3 (Transcription factor unc-3): (allele) WB:WBVar00142937; (allele) WB:WBVar00142996
- unc-32 (V-type proton ATPase 116 kDa subunit a 1): (allele) WB:WBVar00143023
- unc-116 (Kinesin heavy chain): (allele) WB:WBVar00144701
- let-335: (allele) WBPaper00001474
- mau-1: (allele) WB:WBVar00144858
- unc-44 (AO66 ankyrin;Ankyrin-2;Trans-sialidase;UNC-44;ZU5 domain-containing protein): (allele) WB:WBVar00143148
- bus-3: (allele) WBPaper00026735
- egl-5 (Homeobox protein egl-5): (allele) WBPaper00000635; (allele) WBPaper00001133
- unc-37 (Transcription factor unc-37): (allele) WB:WBVar00143071
- C02C6.16: (allele) WBPaper00044758
- unc-125: (allele) WB:WBVar00087932
- unc-5 (Netrin receptor unc-5): (allele) WB:WBVar00142936; (allele) WB:WBVar00142997; (allele) WB:WBVar00143294
- unc-104 (Kinesin-like protein unc-104): (allele) WB:WBVar00143874; (allele) WB:WBVar00241516; (allele) WB:WBVar00274935
- unc-127: (allele) WB:WBVar00087934
- unc-17 (Vesicular acetylcholine transporter unc-17): (allele) WB:WBVar00143061; (allele) WB:WBVar01473877
- let-421: (allele) WBPaper00001474
- unc-34 (VASP tetramerization domain-containing protein;VASP_tetra domain-containing protein;WH1 domain-containing protein): (allele) WB:WBVar00143110; (allele) WB:WBVar00143303
- let-445: (allele) WBPaper00001474
- unc-70 (Spectrin beta chain): (allele) WB:WBVar00143275
- egl-21 (Carboxypeptidase E): (allele) WBPaper00000635
- unc-101 (AP-1 complex subunit mu-1-I;MHD domain-containing protein): (allele) WB:WBVar00088529
- unc-16 (JNK-interacting protein): (allele) WBPaper00000635
- unc-10 (Rab-3-interacting molecule unc-10): (allele) WBPaper00001709
- cha-1 (Choline O-acetyltransferase): (allele) WBPaper00032221; (allele) WB:WBVar00095135; (allele) WB:WBVar00143061
- dyn-1 (Dynamin): (allele) WBPaper00044758
- unc-14 (RUN domain-containing protein): (allele) WB:WBVar00142939
- egl-3 (Neuroendocrine convertase 2): (allele) WBPaper00000635
- ahcy-1 (Adenosylhomocysteinase): (allele) WB:WBVar00146505
- unc-8 (Degenerin unc-8): (allele) WBPaper00000914; (allele) WB:WBVar00142910

Further genes annotated to more specific terms (2):
syd-1, unc-55
